# acyl-CoA binding domain containing protein 5 deficiency

Organism: Homo sapiens
Source: GenCC gene-disease validity submissions

Genes (1):
- ACBD5 (acyl-CoA binding domain containing 5): definitive (autosomal recessive, ClinGen) PMID:23105016 PMID:27799409

Identifier: MONDO:0100112
